microRNA set: mir-505
Organism: Homo sapiens
Source: miEAA, miRBase Family precursor

microRNAs (1):
- hsa-mir-505
